Organism: Mus musculus (genes given as human orthologs)
Source: Harmonizome dataset ChEA Transcription Factor Binding Site Profiles
Set type: transcription factor binding site profile
Association: gene-transcription factor binding site profile associations from low-throughput or high-throughput transcription factor functional studies
Measurement: association by data aggregation

Genes (26):
ACYP2, ALMS1, BCL11B, CFAP57, DNAAF2, ETFDH, FOXP1, H1-1, H2AC4, H3C1, H3C2, H4C1, H4C2, HM13, IGFBP7, LDLR, MCTS2, MGAT2, PCSK2, PTEN, RLF, RPL36AL, RXFP1, SLC22A25, TMEM125,
TMX4

Gene list: FOXP1-22492998-STRATIUM-MOUSE
Study: PMID:22492998
